peroxidase activity (GO:0004601)
Mus musculus, miEAA, GO Annotations indirect mature

microRNAs (17):
mmu-let-7b-5p mmu-miR-10a-5p mmu-miR-10b-5p mmu-miR-122-5p mmu-miR-139-5p mmu-miR-190a-5p mmu-miR-1955-5p mmu-miR-223-3p mmu-miR-3082-5p mmu-miR-3090-3p mmu-miR-3102-3p mmu-miR-339-5p mmu-miR-466i-3p mmu-miR-5113 mmu-miR-665-3p mmu-miR-706 mmu-miR-9-5p
